microRNA set: CUCAAAU
Species: Mus musculus
Database: miEAA, miRBase Seed family mature

microRNAs (1):
mmu-miR-295-5p
